Organism: Homo sapiens
Source: Human Phenotype Ontology gene annotations

Genes with this phenotype in their diseases (1):
- LIPT2 (lipoyl(octanoyl) transferase 2): encephalopathy, neonatal severe, with lactic acidosis and brain abnormalities (OMIM:617668, 1/3)

Phenotype: Absent posterior alpha rhythm
Lack of normal alpha rhythm in the EEG. Alpha rhythm has been defined as a rhythm at 8-13 Hz occurring during wakefulness over the posterior regions of the head, generally with higher voltage over the occipital areas. Amplitude is variable but is mostly below 50 microvolt in adults. It is best seen with eyes closed and under conditions of physical relaxation and relative mental inactivity. It is blocked or attenuated by attention, especially visual and mental effort. One should here note the difference between the terms alpha rhythm and alpha activity: Alpha activity refers to activity in the range of 8-13 Hz and alpha rhythm is the activity of 8-13 Hz with specific characteristics as defined above.
Identifier: HP:0031518
Parent terms: is a Interictal EEG abnormality
